# PMC2648620__F2

Organism: Homo sapiens
Source: Harmonizome dataset PFOCR Pathway Figure Associations 2023
Set type: pathway

Insights into the Roles of Gut Microbes in Obesity. (Pathway Figure Optical Character Recognition, )

Genes (10):
- CCL2 (C-C motif chemokine ligand 2)
- FOS (Fos proto-oncogene, AP-1 transcription factor subunit)
- JUN (Jun proto-oncogene, AP-1 transcription factor subunit)
- MYD88 (MYD88 innate immune signal transduction adaptor)
- RELA (RELA proto-oncogene, NF-kB subunit)
- STAT3 (signal transducer and activator of transcription 3)
- TIRAP (TIR domain containing adaptor protein)
- TLR2 (toll like receptor 2)
- TLR6 (toll like receptor 6)
- TOLLIP (toll interacting protein)

Study: PMC2648620
Link: https://pfocr.wikipathways.org/figures/PMC2648620__F2.html
